Compound: PD092188
Species: Homo sapiens
Database: Probes & Drugs

Targets (4):
- ADRA1A (adrenoceptor alpha 1A): cellular pActivity 9.35
- HTR1A (5-hydroxytryptamine receptor 1A): biochemical pActivity 8.7
- HTR2A (5-hydroxytryptamine receptor 2A): cellular pActivity 9.6
- KCNH2 (potassium voltage-gated channel subfamily H member 2): cellular pActivity 6.74
